Set: HP_DECREASED_AMPLITUDE_OF_SENSORY_ACTION_POTENTIALS
Species: Homo sapiens
Database: MSigDB 2026.2.Hs, Human Phenotype Ontology
Description: Decreased amplitude of sensory action potentials. A reduction in the amplitude of sensory nerve action potential. This feature is measured by nerve conduction studies. [https://orcid.org/0000-0002-0736-9199]
Exact source: HP:0007078

Members (27):
ATL1, ATL3, ATXN1, CCT5, COX18, DHX16, FDXR, FXN, GDAP1, GTPBP2, HK1, HSPB8, LITAF, LMNA, MORC2, MPV17, NDRG1, NEFL, RFC1, RNF170, SBF2, SORD, SPTLC1, SPTLC2, TRPV4,
UQCRC1, VPS13A
